Organism: Homo sapiens
Source: Rat Genome Database disease ontology annotations
Evidence codes: IAGP association of genotype and phenotype

Genes annotated directly (1):
- ITGA2 (integrin subunit alpha 2): IAGP from ClinVar; IAGP from OMIM; IAGP from ClinVar PMID:25741868; 1 more

Disease: Fetomaternal alloimmune thrombocytopenia 3
A fetomaternal alloimmune thrombocytopenia caused by the destruction of platelets in the fetus or newborn by maternal antibodies to paternally-inherited variants in platelet glycoprotein Ia (ITGA2) on chromosome 5q11.
Identifier: DOID:9009371
Synonyms: FMAIT3; ITGA2-RELATED CONDITION
Parent terms: is a Neonatal Alloimmune Thrombocytopenia
